# telomerase activity

Organism: Sus scrofa
Source: Gene Ontology annotations
Aspect: molecular function
Evidence codes: IBA biological aspect of ancestor; IEA electronic annotation

Catalysis of the reaction: a 2'-deoxyribonucleoside 5'-triphosphate + DNA(n) = diphosphate + DNA(n+1) using an internal RNA template that encodes the telomeric repeat sequence.

Genes annotated directly (6):
- DKC1 (dyskerin pseudouridine synthase 1): enables, IEA
- PTGES3 (prostaglandin E synthase 3): enables, IEA
- TEP1 (telomerase associated protein 1): contributes to, IBA; IEA
- TERF1 (telomeric repeat binding factor 1): contributes to, IBA; IEA
- TERF2 (telomeric repeat binding factor 2): contributes to, IBA; IEA
- TERT (telomerase reverse transcriptase): enables, IEA; IBA

Identifier: GO:0003720
Synonyms: telomerase RNA reverse transcriptase activity; telomerase, catalyst
Parent terms: is a RNA-directed DNA polymerase activity
